Set: HP_IMPAIRED_TANDEM_GAIT
Species: Homo sapiens
Database: MSigDB 2026.2.Hs, Human Phenotype Ontology
Description: Impaired tandem gait. Reduced ability to walk in a straight line while placing the feet heel to toe. []
Exact source: HP:0031629

Members (15):
COQ5, DARS2, ITPR1, PLOD1, PPP2R5C, KCNN2, GDAP1, FMR1, ATP6AP2, SLC35C1, PCDH15, TBC1D24, JAG1, ARHGAP19, MTRFR
